Gene list: add1
Organism: Homo sapiens
Source: Harmonizome dataset GeneRIF Biological Term Annotations
Set type: biological term
Association: gene-biological term associations from literature-supported statements describing functions of genes
Measurement: association by literature curation
adducin 1 (alpha). Adducins are a family of cytoskeleton proteins encoded by three genes (alpha, beta, gamma). Adducin is a heterodimeric protein that consists of related subunits, which are produced from distinct genes but share a similar structure. Alpha- and beta-adducin include a protease-resistant N-terminal region and a protease-sensitive, hydrophilic C-terminal region. Alpha- and gamma-adducins are ubiquitously expressed. In contrast, beta-adducin is expressed at high levels in brain and hematopoietic tissues. Adducin binds with high affinity to Ca(2+)/calmodulin and is a substrate for protein kinases A and C. Alternative splicing results in multiple variants encoding distinct isoforms; however, not all variants have been fully described. [provided by RefSeq, Jul 2008] (NCBI Entrez Gene Database, 118)

Genes (9):
AGTR1, MYO10, ADD1, WNK1, ATP1A2, ACE, ADD3, NEDD4L, GNB3
